# Muscle fifiber, Skeletal Muscle

Organism: Mus musculus
Source: singleCellBase
Tissue: Skeletal Muscle

Markers, PMID 32109414 (2):
Ncam1, Musk

Markers, PMID 32109414 (1):
Myh7

Subtypes: Neuromuscular junction-postsynaptic muscle fifiber; Slow-twitch muscle fifiber
Papers: Caloric Restriction Reprograms the Single-Cell Transcriptional Landscape of Rattus Norvegicus Aging
